# Taste receptor cells

Organism: Mus musculus
Source: PanglaoDB

Canonical markers (16):
Gnat3, Grm4, Kcnh2, Kcnq1, Mcoln3, Nr3c1, Pkd2l1, Prox1, Cck, Sv2b, Syp, Tas1r1, Tas1r2, Tas1r3, Trpm5, Trpm8

Other markers (1):
P2rx7
